GO term: oligodendrocyte apoptotic process
Species: Homo sapiens
Database: Gene Ontology annotations
Description: Any apoptotic process in an oligodendrocyte. Oligodendrocytes belong to a class of large neuroglial (macroglial) cells in the central nervous system, where they form the insulating myelin sheath of axons.
Identifier: GO:0097252
Parent terms: is a glial cell apoptotic process
Aspect: biological process
Evidence codes: IBA biological aspect of ancestor; IDA direct assay; IEA electronic annotation; ISS sequence or structural similarity

Genes annotated directly (2):
- TNFRSF21 (TNF receptor superfamily member 21): involved in, ISS; IBA; IEA
- TP53 (tumor protein p53): involved in, IDA PMID:7720704
